# Cytoskeleton: motor protein: other

Organism: Caenorhabditis elegans
Source: WormCat

Genes (3):
- hum-10 (Myosin motor domain-containing protein)
- vab-8 (Kinesin-like protein vab-8)
- ZC262.7 (Kinesin motor domain-containing protein)
